# MP:0010432 common ventricle

Organism: Mus musculus
Source: Enrichr library MGI Mammalian Phenotype 2017
Set type: genes associated with a phenotype

Genes (10):
- Flna (filamin, alpha)
- Foxh1 (forkhead box H1)
- Gata4 (GATA binding protein 4)
- Kat6a (K(lysine) acetyltransferase 6A)
- Mycn (Mycn proto-oncogene, bHLH transcription factor)
- Myl2 (myosin, light polypeptide 2, regulatory, cardiac, slow)
- Ovol2 (ovo like zinc finger 2)
- Pcsk6 (proprotein convertase subtilisin/kexin type 6)
- Sall4 (spalt like transcription factor 4)
- Smyd1 (SET and MYND domain containing 1)
